Disease: primary ciliary dyskinesia
Species: Rattus norvegicus
Database: Alliance of Genome Resources disease annotations
Description: A ciliopathy that is characterized by impaired function of the cilia lining the respiratory tract (lower and upper, sinuses, Eustachian tube, middle ear) and fallopian tube.
Identifier: DOID:9562
Synonyms: immotile ciliary syndrome
Parent terms: is a Ciliary Motility Disorders
Child terms with annotated genes: Kartagener syndrome (15); primary ciliary dyskinesia 55 (1); primary ciliary dyskinesia 46 (1); primary ciliary dyskinesia 47 and lissencephaly (1); primary ciliary dyskinesia 48 (1); primary ciliary dyskinesia 49 (1); primary ciliary dyskinesia 50 (1); primary ciliary dyskinesia 51 (1); primary ciliary dyskinesia 52 (1); primary ciliary dyskinesia 53 (1); primary ciliary dyskinesia 54 (1); primary ciliary dyskinesia 37 (1); primary ciliary dyskinesia 1 (1); Stromme syndrome (1); primary ciliary dyskinesia 21 (1); primary ciliary dyskinesia 22 (1); primary ciliary dyskinesia 14 (1); primary ciliary dyskinesia 3 (1); primary ciliary dyskinesia 29 (1); primary ciliary dyskinesia 12 (1); primary ciliary dyskinesia 11 (1); primary ciliary dyskinesia 32 (1); primary ciliary dyskinesia 18 (1); primary ciliary dyskinesia 7 (1); primary ciliary dyskinesia 6 (1); primary ciliary dyskinesia 28 (1); primary ciliary dyskinesia 19 (1); primary ciliary dyskinesia 23 (1); primary ciliary dyskinesia 34 (1); primary ciliary dyskinesia 27 (1); primary ciliary dyskinesia 10 (1); primary ciliary dyskinesia 16 (1); primary ciliary dyskinesia 25 (1); primary ciliary dyskinesia 5 (1); primary ciliary dyskinesia 13 (1); primary ciliary dyskinesia 33 (1); primary ciliary dyskinesia 35 (1); primary ciliary dyskinesia 17 (1); primary ciliary dyskinesia 9 (1); primary ciliary dyskinesia 15 (1); primary ciliary dyskinesia 30 (1); primary ciliary dyskinesia 20 (1); primary ciliary dyskinesia 2 (1); primary ciliary dyskinesia 26 (1); primary ciliary dyskinesia 24 (1); primary ciliary dyskinesia 36 (1); primary ciliary dyskinesia 44 (1); primary ciliary dyskinesia 38 (1); primary ciliary dyskinesia 40 (1); primary ciliary dyskinesia 39 (1); primary ciliary dyskinesia 42 (1); primary ciliary dyskinesia 43 (1); primary ciliary dyskinesia 45 (1); primary ciliary dyskinesia 41 (1)
Evidence codes: IEA electronic annotation

Associated genes (18):
- Nme5 (NME/NM23 family member 5): implicated via orthology, IEA based on nme5 (Dre)
- Ttll1 (TTL family tubulin polyglutamylase complex subunit L1): implicated via orthology, IEA based on Ttll1 (Mmu)
- Dnai2 (dynein, axonemal, intermediate chain 2): implicated via orthology, IEA based on Dnai2 (Mmu)
- Zmynd10 (zinc finger, MYND-type containing 10): implicated via orthology, IEA based on Zmynd10 (Dme)
- Ap1b1 (adaptor related protein complex 1 subunit beta 1): implicated via orthology, IEA based on Ap1b1 (Mmu)
- Spef2 (sperm flagellar and cilia associated 2): implicated via orthology, IEA based on Spef2 (Mmu)
- Dnaaf5 (dynein, axonemal, assembly factor 5): implicated via orthology, IEA based on Dnaaf5 (Dme)
- Dnaaf6 (dynein axonemal assembly factor 6): implicated via orthology, IEA based on dnaaf6 (Dre)
- Pcsk5 (proprotein convertase subtilisin/kexin type 5): implicated via orthology, IEA based on Pcsk5 (Mmu)
- Dpcd (deleted in primary ciliary dyskinesia): implicated via orthology, IEA based on Dpcd (Mmu)
- Tubb4b (tubulin, beta 4B class IVb): implicated via orthology, IEA based on Tubb4b (Mmu)
- Daw1 (dynein assembly factor with WD repeats 1): implicated via orthology, IEA based on Daw1 (Mmu)
- Ciroz (ciliated left-right organizer protein containing ZP-N domains): implicated via orthology, IEA based on Ciroz (Mmu)
- Dnaaf19 (dynein axonemal assembly factor 19): implicated via orthology, IEA based on dnaaf19 (Dre)
- Cby1 (chibby 1, beta catenin antagonist): implicated via orthology, IEA based on Cby1 (Mmu)
- Slit2 (slit guidance ligand 2): implicated via orthology, IEA based on Slit2 (Mmu)
- Dnah5 (dynein, axonemal, heavy chain 5): implicated via orthology, IEA based on Dnah5 (Mmu)
- Ccdc40 (coiled-coil domain 40 molecular ruler complex subunit): implicated via orthology, IEA based on ccdc40 (Dre)

Further genes annotated to more specific terms (45):
Brwd1, Ccdc39, Ccno, Cenpf, Cfap221, Cfap298, Cfap300, Cfap54, Cfap74, Clxn, Dnaaf1, Dnaaf11, Dnaaf2, Dnaaf3, Dnaaf4, Dnah1, Dnah11, Dnah7, Dnah9, Dnai1, Dnajb13, Dnal1, Drc1, Drc2, Drc4,
Foxj1, Gas2l2, Hydin, Lrrc56, Mbl2, Mcidas, Nek10, Nme8, Odad1, Odad2, Odad3, Odad4, Rsph1, Rsph3, Rsph4a, Rsph9, Spag1, Stk36, Tp73, Ttc12
